Organism: Homo sapiens
Source: ChEA3 tissue library, lung
Content: genes co-expressed with the factor in samples of this tissue

Co-expressed genes (300):
NFIX, PHLDB1, ZC3H4, TRIM8, ARHGEF17, ATN1, TNS2, SASH1, EHD2, TBX2, SSC5D, KANK2, SKI, AGPAT3, MOCS1, MYO1C, SORBS3, OSR1, RREB1, DENND2B, SYNPO, LRP1, RERE, ZBTB47, CREB3L1,
ZBTB4, FARP1, ARHGAP44, RBMS2, ZNF503, PRR12, ZHX3, FBLN5, ZMIZ1, STARD13, CAMK2N1, RBPMS, MLLT1, SLC12A4, MAPKBP1, PDLIM3, SLIT3, OTUD7B, H6PD, DAAM2, LHFPL6, TNS1, ZC3H7B, DIP2C, CASKIN2,
INMT, RPS3AP46, SCAMP4, LTBP4, ARHGEF10, BRD4, TMEM130, TBX5, SDC3, KIF1C, RPS6KA2, EPB41L2, FOXF1, NR2F2, DOCK6, THY1, PLXNA2, MYO3B, PTPN23, EVC, HEG1, FBLN1, KMT2D, LAMB2, GDF11,
HOXA5, EBF1, PDGFRB, TIMP2, TBC1D2, KIAA0930, ADAMTS8, TNXB, TRIM56, PALLD, RBM43, CAVIN1, NCOR2, PCSK7, PRELP, GABBR2, BGN, CTIF, HDAC7, CACNA1C, VPS53, PARVA, PPM1F, NDST1, MAN1C1,
ADARB1, FRMD4A, LMO3, CCN2, GNA11, SYDE1, NFASC, TTC28, DAZAP1, PTPN14, ARID1B, SNX33, ENG, KRTAP5-4, CELF4, COL5A3, PCDHGB6, FGFR1, C1R, PLXND1, AC255361.1, CCDC80, ZFHX4, CREBBP, SIK2,
RRBP1, WIPF2, SCUBE1, TRIM41, SOD3, AEBP1, RAD52, VSTM4, TIMP3, SH3D19, SMTN, OSBPL1A, DNMT3A, CNNM2, RIN2, PODN, GDPGP1, MAP4, NCKAP5L, WASF2, PLCE1, LATS2, SNX18, HOXB5, PTPN21,
DAB2IP, PAPSS2, OPRK1, GLIS2, LHCGR, PCDHB1, TIAL1, WFS1, SVEP1, TAOK2, ABI3BP, ZYG11B, MAP3K11, ADCY9, ZNF397, GPR17, LTBP2, SETD1B, NIFKP4, MS4A2, MTHFD2P1, MAVS, PPARA, RHOJ, NOVA2,
TMEM47, ARHGEF40, COL16A1, PIP5K1C, KANK1, GXYLT2, NOTCH4, ITGA8, STAT6, TCF7L1, SGIP1, ANTXR1, TEDDM1, MAGI1, ARID5B, UBTFL9, BACE1, ZNF652, CIC, LAMP1, STXBP1, FBXL18, LIMS2, PITX1, SSH1,
MSX1, PCDHGC3, INSR, SFI1, PML, SCARF2, TLCD2, TACC1, HINT3, CCBE1, TMT1A, CPEB1, MRC2, CALD1, SHROOM4, GCM1, ADAMTS1, GGT7, ZBTB7A, RIPOR1, PDLIM2, LCAT, ARHGAP31, DLC1, PKD1,
MBD6, TOB2, SLC25A48, COMP, SYNC, FIBIN, EMX2, HMGN1P14, GSTT4, CABLES1, USF1, SRCAP, MTMR9LP, DCN, MTCL2, MAP3K6, PRKACA, MAP7D1, SRGAP1, TSHZ3, PXDN, ARMCX4, MYL9, ARHGAP1, MXRA8,
PRKAR2A, SIAE, BTBD9, PCDH17, DCHS1, ARHGEF11, C6orf132, FYCO1, ZCCHC24, NXPH3, SEC63, TRPM4, PTGIS, CITED2, FAM76A, FILIP1L, CLIP3, SHOX, PARD6B, KCNJ3, SH3RF3, PCDHGB7, RAB11FIP3, ATXN2, TOM1L2,
MYH10, HIPK2, SIX3, KIF3B, FOXF2, FBXL17, STARD9, ADAMTS2, MMP2, SULT1A1, PDZD2, EFR3B, GPM6B, COLEC10, PMP22, AKT2, SYCP3, SLC48A1, SPRY4, CNOT12, SETD1A, NAV1, EPAS1, MYH11, MGRN1

Transcription factor: NFIC (nuclear factor I C)
